# ubiquitin-like protein ligase binding

Organism: Drosophila melanogaster
Source: Gene Ontology annotations
Aspect: molecular function
Evidence codes: IBA biological aspect of ancestor; ISS sequence or structural similarity

Binding to a ubiquitin-like protein ligase, such as ubiquitin-ligase.

Genes annotated directly (2):
- Sumo (Small ubiquitin like modifier): enables, IBA
- Ddrgk1 (DDRGK domain containing 1): enables, ISS; IBA

Further genes annotated to more specific terms (58):
abo, Atg8a, Atg8b, Axn, ben, BobA, Brd, CG10086, CG10283, CG1105, CG11275, CG14696, CG15120, CG17030, CG18268, CG18744, CG18746, CG18747, CG18748, CG2126, CG2218, CG2641, CG2993, CG3014, CG30496,
CG3226, CG7058, cos, Cul1, Cul2, Cul3, Cul4, Cul5, Cul6, Diap1, Diap2, Drice, dsd, E(spl)m4-BFM, E(spl)m6-BFM, E(spl)malpha-BFM, eff, hid, Leash, Ocho, p53, pnut, rdx, rpr, Septin1,
Tak1, Tom, Ubc10, Ubc4, Ubc84D, Ufd1, Vdup1, wfs1

Identifier: GO:0044389
Synonyms: E3 protein ligase binding; small conjugating protein ligase binding
Parent terms: is a enzyme binding
Child terms with annotated genes: ubiquitin protein ligase binding (58)
